microRNA set: phosphatidylserine exposure on blood platelet (GO:0097045)
Species: Homo sapiens
Database: miEAA, GO Annotations indirect mature

microRNAs (12):
hsa-let-7a-5p hsa-miR-10a-5p hsa-miR-124-3p hsa-miR-182-5p hsa-miR-192-5p hsa-miR-218-5p hsa-miR-3620-3p hsa-miR-3661 hsa-miR-3908 hsa-miR-500b-3p hsa-miR-615-3p hsa-miR-631
